Organism: Homo sapiens
Source: ChEA3, Enrichr query co-occurrence library
Content: the 300 genes that most often appear with the factor in gene lists submitted for enrichment analysis

Co-occurring genes (299):
PLPPR3 TINAGL1 DLEC1 FOS LCN2 S100A9 MPO HOOK3 HECA S100A8 AURKB BHLHE40 CTSG NFE2 CXCL10 ELANE SPI1 LTF MMP9 NCOA3 CHAMP1 MYC PGLYRP1 PRTN3 CEBPB
SLPI GPR84 MS4A3 EGR1 IL1B HOOK2 ITM2C MYB ZBTB16 LGALS13 CEBPA CEBPD JUN FGR CPA4 MMP25 MAFB CSF3R ALOX5AP CST7 ATF3 LRG1 GDF15 CD14 DDR2
NCF2 NCF4 IL1RN SLC16A3 JUNB OLR1 CXCR2 SLC7A8 LTB4R ANXA3 EGR2 LGALS3 HHAT THBS1 ADAM8 IL1R2 PXDN RRM2 GFI1 CXXC1 IRF8 CXCR4 PKN1 ALOX5 PYGL
HMOX1 STAT1 CLEC12A ITGB2 C5AR1 IRF7 RGS18 SERPINB8 KLF4 SELL TYROBP CSF1R ADGRG3 GADD45G RUNX1 FCER1G CCND1 SRGN SEPSECS LYL1 IRF1 PADI4 PLEK C3 FANCA
MKI67 CCR2 TGFBI LRIG1 LMNA NCF1 ID1 MELTF TNFAIP2 CELSR1 RAC2 CDKN1A FPR2 ATP8B4 BCL3 NAPSA CD177 MMP8 CYBB MYO1F CCR1 DUSP6 CLEC4D ITGAM DDIT4
BCL6 PTP4A3 ISG15 CLEC5A FCGR2B COTL1 NFIL3 SLC11A1 FGFR1 KLF2 CCL2 BATF NR5A1 ANXA1 IGSF6 RHOU E2F2 SOCS3 FYB1 FPR1 GADD45B GADD45A ADM GATD3 DHRS9
CD9 PLAUR PTPN7 CD52 RUNX3 CCR7 LGALS1 ANK1 ETS1 TRPM2 PHLDA1 IRF5 ANXA2 CCM2 ID2 ETS2 CDC20 SPHK1 TREM1 TFEC CAPG HIC1 CCL5 KLF6 DHX15
LY86 CSTB FOSB CORO1A TOP2A CSF2RB NPPC GATA1 NFAM1 PSTPIP1 SLC2A3 CDK1 SOAT2 IER3 SLC40A1 FOSL2 ITGAX XBP1P1 RGS2 RGS1 ENO1 LGALS12 GAPT SERPINE1 DUSP2
CCL3 TRIB1 P2RX1 CRISPLD2 CD300LF IRF4 PLAU ADORA3 F10 FLI1 NR4A1 GATA2 CD24 NR1D1 CLU AHNAK PLD4 RARA DHRS3 NKG7 SMAD3 MPEG1 FCGR3A BATF3 CD38
FFAR2 DOK3 DOK2 MCEMP1 ARID3A TAL1 CLEC4E ITGAL ADGRE1 RASGRP2 TK1 GLRX PILRA IFITM1 UHRF1 PRAM1 HCK NR4A2 TGM2 AOAH EGR3 AIF1 SELPLG CD300LB MRTFA
HOOK1 TNF BTG2 CSF1 C1QB MCM5 OLFM4 RXRA MGST1 UPP1 INHBA KLF1 CD37 PTGS2 PAEP CBFA2T3 CX3CR1 TRAF3 CCL4 DUSP12 FES IL1R1 XK FOSL1 CD44
COL18A1 CLEC7A TSC22D3 CFD VCAN LONP1 EFNA2 C1QC MYO1G RGCC SEMA4A CD36 LSP1 SORL1 BIRC5 SORT1 ANPEP IFITM3 PRDM1 TOX4 KLF5 RUNX2 ALOX15 LAPTM5

Transcription factor: CEBPE (CCAAT enhancer binding protein epsilon)
